NADP+ binding
Mus musculus, Gene Ontology annotations

Binding to the oxidized form, NADP+, of nicotinamide-adenine dinucleotide phosphate, a coenzyme involved in many redox and biosynthetic reactions.

Identifier: GO:0070401
Synonyms: NADP (oxidized) binding; oxidized NADP binding; oxidized nicotinamide adenine dinucleotide phosphate binding
Parent terms: is a anion binding; is a NADP binding
Aspect: molecular function
Evidence codes: IEA electronic annotation; IMP mutant phenotype; ISO sequence orthology; ISS sequence or structural similarity

Genes annotated directly (6):
- Akr1b10 (aldo-keto reductase family 1, member B10): enables, ISO; IEA
- Akr1b8 (aldo-keto reductase family 1, member B8): enables, IEA
- Akr1c21 (aldo-keto reductase family 1, member C21): enables, IMP PMID:20124700
- Gmds (GDP-mannose 4, 6-dehydratase): enables, ISS; IEA; ISO
- Hsd17b1 (hydroxysteroid (17-beta) dehydrogenase 1): enables, IEA; ISO
- Me3 (malic enzyme 3, NADP(+)-dependent, mitochondrial): enables, IEA; ISO
